Organism: Macaca mulatta
Source: Gene Ontology annotations
Aspect: biological process
Evidence codes: IBA biological aspect of ancestor; IEA electronic annotation

Genes annotated directly (2):
- DDX55 (DEAD-box helicase 55): involved in, IBA; IEA
- RPF2 (ribosome production factor 2 homolog): involved in, IEA

Genes annotated directly: involved in, IBA (10):
A0A1D5QLL8, EIF6, F7DZT6, F7EK10, F7GMK6, F7HLL9, LAS1L, NOP2, RPL7A, TRMT112

Further genes annotated to more specific terms (30):
PAK1IP1, PES1, ZNHIT6, F6Y2W7, DDX18, RPL35, F7HDW5, NOL9, URB1, A0A1D5R8E6, RRP15, TSR2, BOP1, A0A1D5QAL8, ZNHIT3, FTSJ3, LOC698741, NSA2, A0A5F7Z8N6, MAK16, DDX51, DDX24, RBM34, RPL7L1, WDR12,
DDX54, A0A5F8ACZ9, RPL7, PPAN, A0A5F8AR04

GO term: maturation of LSU-rRNA
Any process involved in the maturation of a precursor Large SubUnit (LSU) ribosomal RNA (rRNA) molecule into a mature LSU-rRNA molecule.
Identifier: GO:0000470
Parent terms: is a rRNA processing; part of ribosomal large subunit biogenesis
Child terms with annotated genes: maturation of LSU-rRNA from tricistronic rRNA transcript (SSU-rRNA, 5.8S rRNA, LSU-rRNA) (31)
